# protein tyrosine/threonine phosphatase activity (GO:0008330)

Organism: Mus musculus
Source: miEAA, GO Annotations indirect mature

microRNAs (29):
- mmu-let-7b-5p
- mmu-miR-101a-3p
- mmu-miR-1192
- mmu-miR-124-3p
- mmu-miR-129-5p
- mmu-miR-1298-5p
- mmu-miR-149-5p
- mmu-miR-185-5p
- mmu-miR-1942
- mmu-miR-1954
- mmu-miR-223-3p
- mmu-miR-296-3p
- mmu-miR-29b-3p
- mmu-miR-3082-5p
- mmu-miR-3095-3p
- mmu-miR-329-3p
- mmu-miR-335-3p
- mmu-miR-3473a
- mmu-miR-362-3p
- mmu-miR-450a-5p
- mmu-miR-466i-3p
- mmu-miR-494-3p
- mmu-miR-495-3p
- mmu-miR-5101
- mmu-miR-544-3p
- mmu-miR-702-3p
- mmu-miR-706
- mmu-miR-882
- mmu-miR-9-5p
